# ADEFOVIR

Organism: Homo sapiens
Source: Probes & Drugs

Targets (4):
- FGFR1 (fibroblast growth factor receptor 1): biochemical pActivity 4.26
- RPL7 (ribosomal protein L7): inhibitor
- SLC22A6 (solute carrier family 22 member 6): cellular pActivity 4.55
- UL80: biochemical pActivity 4.26
